Organism: Homo sapiens
Source: DGIdb

Targets (10):
- AXL (AXL receptor tyrosine kinase): TdgClinicalTrial
- FGFR1 (fibroblast growth factor receptor 1): TdgClinicalTrial
- FGFR2 (fibroblast growth factor receptor 2): inhibitor; TALC
- FLT1 (fms related receptor tyrosine kinase 1): TdgClinicalTrial
- FLT3 (fms related receptor tyrosine kinase 3): inhibitor; TALC, TdgClinicalTrial
- FLT4 (fms related receptor tyrosine kinase 4): TdgClinicalTrial
- KDR (kinase insert domain receptor): inhibitor; TALC, TTD, TdgClinicalTrial
- KIT (KIT proto-oncogene, receptor tyrosine kinase): TdgClinicalTrial
- PDGFRB (platelet derived growth factor receptor beta): inhibitor; TALC, TdgClinicalTrial
- SRC (SRC proto-oncogene, non-receptor tyrosine kinase): inhibitor; TALC

Compound: XL999
